digestive system development
Danio rerio, ZFIN single-gene phenotypes, by affected structure or process

The process whose specific outcome is the progression of the digestive system over time, from its formation to the mature structure. The digestive system is the entire structure in which digestion takes place. Digestion is all of the physical, chemical, and biochemical processes carried out by multicellular organisms to break down ingested nutrients into components that may be easily absorbed and directed into metabolism.

Identifier: GO:0055123
Parent terms: is a system development; is a animal gross anatomical part developmental process
Child terms with annotated genes: exocrine pancreas development (27); digestive tract development (100)
Aspect: biological process

Genes whose perturbation gives this phenotype (2):
- sec31a (SEC31 homolog A, COPII coat complex component): (disrupted) AB + MO1-sec31a ZDB-PUB-120529-7
- tbx1 (T-box transcription factor 1): (disrupted) tbx1<tm208/tm208> ZDB-PUB-001017-2; (disrupted) tbx1<tu285/tu285> ZDB-PUB-001017-2

Further genes annotated to more specific terms (117):
- aldh1a2 (aldehyde dehydrogenase 1 family, member A2)
- ap1m2 (adaptor related protein complex 1 subunit mu 2)
- apc (APC regulator of WNT signaling pathway)
- ascl1a (achaete-scute family bHLH transcription factor 1a)
- atp1a2a (ATPase Na+/K+ transporting subunit alpha 2a)
- bmp2b (bone morphogenetic protein 2b)
- bmp4 (bone morphogenetic protein 4)
- bmpr1aa (bone morphogenetic protein receptor type 1Aa)
- bmpr2a (bone morphogenetic protein receptor type 2a)
- bmpr2b (bone morphogenetic protein receptor type 2b)
- bms1 (BMS1 ribosome biogenesis factor)
- camk2a (calcium/calmodulin dependent protein kinase II alpha)
- camk2b2 (calcium/calmodulin dependent protein kinase II beta 2)
- camk2g1 (calcium/calmodulin dependent protein kinase II gamma 1)
- cc2d1a (coiled-coil and C2 domain containing 1A)
- cdx1b (caudal type homeobox 1 b)
- cdx4 (caudal type homeobox 4)
- celf1 (cugbp, Elav-like family member 1)
- cep20 (centrosomal protein 20)
- cep290 (centrosomal protein 290)
- clmpa (CXADR like cell adhesion molecule a)
- cox5aa (cytochrome c oxidase subunit 5Aa)
- cox5ab (cytochrome c oxidase subunit 5Ab)
- cpsf4 (cleavage and polyadenylation specific factor 4)
- cse1l (chromosome segregation 1 like)
- dcdc2b (doublecortin domain containing 2B)
- dhrs9 (dehydrogenase/reductase 9)
- dhx15 (DEAH-box helicase 15)
- dis3l2 (DIS3 like 3'-5' exoribonuclease 2)
- dnaaf1 (dynein axonemal assembly factor 1)
- dnaaf4 (dynein axonemal assembly factor 4)
- dnah6 (dynein, axonemal, heavy chain 6)
- dnmt1 (DNA methyltransferase 1)
- dub (duboraya)
- efnb1 (ephrin B1)
- enpp2 (ectonucleotide pyrophosphatase/phosphodiesterase 2)
- ephb3b (eph receptor B3b)
- ezh2 (enhancer of zeste 2 polycomb repressive complex 2 subunit)
- fn1a (fibronectin 1a)
- fscn1a (fascin actin-bundling protein 1a)
- furina (furin, paired basic amino acid cleaving enzyme a)
- gjc4b (gap junction protein gamma 4b)
- gpr161b (G protein-coupled receptor 161b)
- gpr22a (G protein-coupled receptor 22a)
- hand2 (heart and neural crest derivatives expressed 2)
- hdac1 (histone deacetylase 1)
- hhex (hematopoietically expressed homeobox)
- hnf1ba (HNF1 homeobox Ba)
- hspb12 (heat shock protein, alpha-crystallin-related, b12)
- hspb7 (heat shock protein family B (small) member 7)
- ikzf5 (IKAROS family zinc finger 5)
- klf5a (KLF transcription factor 5a)
- klf8 (KLF transcription factor 8)
- lamb1a (laminin subunit beta 1a)
- lnx2a (ligand of numb-protein X 2a)
- mab21l2 (mab-21-like 2)
- mcamb (melanoma cell adhesion molecule b)
- med12 (mediator complex subunit 12)
- med24 (mediator complex subunit 24)
- met (MET proto-oncogene, receptor tyrosine kinase)
- mgaa (MAX dimerization protein MGA a)
- mib1 (MIB E3 ubiquitin protein ligase 1)
- mpc1 (mitochondrial pyruvate carrier 1)
- mphosph10 (M-phase phosphoprotein 10 (U3 small nucleolar ribonucleoprotein))
- mtch2 (mitochondrial carrier homolog 2)
- myo5b (myosin VB)
- noc3l (NOC3-like DNA replication regulator)
- nom1 (nucleolar protein with MIF4G domain 1)
- noto (notochord homeobox)
- nphp1 (nephronophthisis 1)
- nphp4 (nephronophthisis 4)
- nr5a2 (nuclear receptor subfamily 5, group A, member 2)
- nup54 (nucleoporin 54)
- nup62l (nucleoporin 62 like)
- pard6gb (par-6 family cell polarity regulator gamma b)
- pcxb (pyruvate carboxylase b)
- pdha1a (pyruvate dehydrogenase E1 subunit alpha 1a)
- pdx1 (pancreatic and duodenal homeobox 1)
- pes1 (pescadillo ribosomal biogenesis factor 1)
- pkd2 (polycystic kidney disease 2)
- pllp (plasmolipin)
- ppdpfa (pancreatic progenitor cell differentiation and proliferation factor a)
- ppm1kb (protein phosphatase, Mg2+/Mn2+ dependent 1Kb)
- prickle2b (prickle homolog 2b)
- ptf1a (pancreas associated transcription factor 1a)
- rargb (retinoic acid receptor, gamma b)
- rfx2 (regulatory factor X, 2 (influences HLA class II expression))
- rock2b (rho-associated, coiled-coil containing protein kinase 2b)
- rpl3 (ribosomal protein L3)
- rps6ka3a (ribosomal protein S6 kinase A3a)
- ruvbl2 (RuvB-like AAA ATPase 2)
- sbds (SBDS ribosome maturation factor)
- sdc2 (syndecan 2)
- selenoh (selenoprotein H)
- septin15 (septin 15)
- septin6 (septin 6)
- setdb2 (SET domain bifurcated histone lysine methyltransferase 2)
- slc20a1a (solute carrier family 20 member 1a)
- slc8a4a (solute carrier family 8 member 4a)
- sox9b (SRY-box transcription factor 9b)
- spaw (southpaw)
- srm (spermidine synthase)
- surf1 (SURF1 cytochrome c oxidase assembly factor)
- suv39h1a (SUV39H1 histone lysine methyltransferase a)
- tbx16 (T-box transcription factor 16)
- tbx20 (T-box transcription factor 20)
- tbxta (T-box transcription factor Ta)
- tdgf1 (teratocarcinoma-derived growth factor 1)
- trib3 (tribbles pseudokinase 3)
- trnt1 (tRNA nucleotidyl transferase, CCA-adding, 1)
- tspan4a (tetraspanin 4a)
- tspan6 (tetraspanin 6)
- utp25 (UTP25 small subunit processor component)
- utp3 (UTP3 small subunit processome component)
- vangl2 (VANGL planar cell polarity protein 2)
- wnt3 (wingless-type MMTV integration site family, member 3)
- zic3 (zic family member 3 heterotaxy 1 (odd-paired homolog, Drosophila))
